Organism: Caenorhabditis elegans
Source: WormBase phenotype annotations
Further genes annotated only to more specific terms: 634

Genes whose perturbation gives this phenotype (114):
- air-2 (Aurora/IPL1-related protein kinase 2): (RNAi) WBPaper00004303; (RNAi) WBPaper00024200; (RNAi) WBPaper00004268
- arp-6 (Actin-like protein C08B11.6): (RNAi) WBPaper00005486
- arx-2 (Actin-related protein 2): (RNAi) WBPaper00024200
- atl-1 (Serine/threonine-protein kinase ATR;non-specific serine/threonine protein kinase): (RNAi) WBPaper00004326
- atx-2 (Ataxin-2 homolog;Sm domain-containing protein): (RNAi) WBPaper00024551
- bir-1 (Chromosomal passenger complex protein bir-1): (RNAi) WBPaper00004303
- bud-13 (BUD13 homolog): (RNAi) WBPaper00005486
- C17G10.1 (uS12 prolyl 3-hydroxylase): (RNAi) WBPaper00005486
- C30G12.6 (uncharacterized protein): (RNAi) WBPaper00005486
- cdc-48.1 (Transitional endoplasmic reticulum ATPase homolog 1): (RNAi) WBPaper00029405
- cdc-48.2 (Transitional endoplasmic reticulum ATPase homolog 2): (RNAi) WBPaper00029405
- cdk-1 (Cyclin-dependent kinase 1): (allele) WBPaper00035201; (RNAi) WBPaper00024200; (RNAi) WBPaper00003554
- cdk-4 (Cyclin-dependent kinase 4 homolog): (RNAi) WBPaper00024200
- chk-2 (Serine/threonine-protein kinase chk-2): (RNAi) WBPaper00004767
- chkr-2 (non-specific serine/threonine protein kinase): (RNAi) WBPaper00004767
- cir-1 (CBF1-interacting co-repressor CIR N-terminal domain-containing protein): (RNAi) WBPaper00036278
- cks-1 (Cyclin-dependent kinases regulatory subunit): (RNAi) WBPaper00004803
- coh-3 (Rad21/Rec8-like protein C-terminal eukaryotic domain-containing protein): (RNAi) WBPaper00005486
- cor-1 (Coronin-like protein cor-1): (RNAi) WBPaper00024200
- cra-1 (N-terminal acetyltransferase B complex subunit NAA25 homolog): (allele) WBPaper00037842
- cTel54X.2 (F-box domain-containing protein): (RNAi) WBPaper00004215
- dcr-1 (Death-promoting deoxyribonuclease): (RNAi) WBPaper00005486
- dhc-1 (Dynein heavy chain, cytoplasmic): (RNAi) WBPaper00024200
- ego-1 (RNA-directed RNA polymerase): (allele) WBPaper00004137
- elac-2 (Zinc phosphodiesterase ELAC protein 2 homolog;ribonuclease Z): (RNAi) WBPaper00006401
- elb-1 (Ubiquitin-like domain-containing protein): (RNAi) WBPaper00026616
- elc-1 (Elongin-C): (RNAi) WBPaper00026616
- emb-27 (Cell division cycle protein 16 homolog): (RNAi) WBPaper00024200
- emb-30 (Abnormal embryogenesis protein 30): (allele) WB:WBVar00000302; (allele) WB:WBVar00145384
- ess-2 (Splicing factor ESS-2): (RNAi) WBPaper00005486
- F13D12.5 (uncharacterized protein): (RNAi) WBPaper00005486
- F25G6.9 (Signal recognition particle 14 kDa protein): (RNAi) WBPaper00005486
- F35A5.8 (BAR domain-containing protein;SH3 domain-containing GRB2-like protein B1): (RNAi) WBPaper00024200
- F56C9.12 (ncRNA): (RNAi) WBPaper00024200
- fbxa-108 (F-box domain-containing protein): (RNAi) WBPaper00005486
- fbxa-6 (F-box domain-containing protein): (RNAi) WBPaper00004215
- fln-1 (Calponin-homology (CH) domain-containing protein;FiLamiN (actin binding protein) homolog): (RNAi) WBPaper00024200
- fzr-1 (Fizzy-related protein homolog): (RNAi) WBPaper00024200
- gck-1 (Germinal center kinase 1;non-specific serine/threonine protein kinase): (RNAi) WBPaper00024200
- gcna-1 (Germ cell nuclear acidic-1 protein): (RNAi) WBPaper00005486
- gsp-2 (Serine/threonine-protein phosphatase PP1-beta): (RNAi) WBPaper00024200
- H31G24.3 (BTB domain-containing protein): (RNAi) WBPaper00005486
- hcp-2 (HoloCentric chromosome binding Protein): (RNAi) WBPaper00004326
- hil-5 (Histone H1.5): (RNAi) WBPaper00005486
- him-17 (High Incidence of Males (increased X chromosome loss)): (RNAi) WBPaper00024355; (RNAi) WBPaper00005486
- him-19 (FBD domain-containing protein): (allele) WBPaper00037842
- him-3 (HORMA domain-containing protein): (allele) WBPaper00037842
- hmg-1.2 (High mobility group protein 1.2): (RNAi) WBPaper00003453
- hpo-9 (BTB/POZ domain-containing protein 9): (RNAi) WBPaper00005486
- hrpk-1 (Heterogeneous nuclear ribonucleoprotein K homolog): (RNAi) WBPaper00005486
- htp-1 (HORMA domain-containing protein): (allele) WBPaper00037842
- hus-1 (Checkpoint protein): (RNAi) WBPaper00026972
- ifa-1 (Intermediate filament protein A;Intermediate filament protein ifa-1): (RNAi) WBPaper00024200
- ima-3 (Importin subunit alpha-3): (RNAi) WBPaper00004711
- kel-8 (BACK domain-containing protein;BTB domain-containing protein;Kelch-like protein 8): (RNAi) WBPaper00024200
- klp-16 (Kinesin motor domain-containing protein): (RNAi) WBPaper00005486
- klp-18 (Kinesin motor domain-containing protein): (RNAi) WBPaper00006197; (RNAi) WBPaper00005486
- klp-7 (Kinesin-like protein): (allele) WBPaper00047065
- let-70 (Ubiquitin-conjugating enzyme E2 2): (RNAi) WBPaper00024468
- let-92 (Serine/threonine-protein phosphatase 2A catalytic subunit): (RNAi) WBPaper00060803
- lex-1 (Tat-binding homolog 7): (RNAi) WBPaper00005486
- linc-30 (ncRNA): (RNAi) WBPaper00004326
- mbk-2 (Dual specificity tyrosine-phosphorylation-regulated kinase mbk-2): (RNAi) WBPaper00005486
- mlc-4 (Myosin regulatory light chain): (RNAi) WBPaper00024200
- mob-4 (MOB-like protein phocein): (RNAi) WBPaper00005486
- mrg-1 (Mortality factor related protein 1): (allele) WBPaper00040569; (RNAi) WBPaper00040569
- nbs-1 (FHA domain-containing protein): (allele) WBPaper00054279
- noca-1 (Non-centrosomal microtubule array protein 1): (RNAi) WBPaper00024355
- npr-30 (G-protein coupled receptors family 1 profile domain-containing protein): (RNAi) WBPaper00004215
- ogr-2 (SPK domain-containing protein): (RNAi) WBPaper00005486
- ooc-5 (Torsin-like protein): (RNAi) WBPaper00024200
- paa-1 (putative serine/threonine-protein phosphatase PP2A regulatory subunit): (RNAi) WBPaper00060803
- pam-1 (Puromycin-sensitive aminopeptidase): (allele) WBPaper00028560
- parg-1 (Poly(ADP-ribose) glycohydrolase 1;poly(ADP-ribose) glycohydrolase): (RNAi) WBPaper00005486
- pch-2 (Putative pachytene checkpoint protein 2): (RNAi) WBPaper00026972
- pes-7 (Calponin-homology (CH) domain-containing protein): (RNAi) WBPaper00024200
- plk-1 (Serine/threonine-protein kinase plk-1): (RNAi) WBPaper00024200
- prom-1 (FBXO47 ARM repeats region domain-containing protein): (allele) WBPaper00037842
- prp-38 (Pre-mRNA-splicing factor 38): (RNAi) WBPaper00005486
- rad-50 (DNA repair protein rad-50;Zinc-hook domain-containing protein): (RNAi) WBPaper00005486
- rad-51 (DNA repair protein RAD51 homolog): (RNAi) WBPaper00005134; (RNAi) WBPaper00006086; (RNAi) WBPaper00027086
- rad-54.L (DNA repair and recombination protein RAD54-like): (allele) WB:WBVar00250275
- rbx-1 (RING-box protein 1): (RNAi) WBPaper00026616; (RNAi) WBPaper00006218
- rec-8 (Meiotic recombination protein rec-8): (RNAi) WBPaper00006086
- riok-1 (Serine/threonine-protein kinase RIO1): (RNAi) WBPaper00046459
- rme-1 (Dynamin-type G domain-containing protein): (RNAi) WBPaper00024200
- rpa-2 (Replication protein A C-terminal domain-containing protein): (RNAi) WBPaper00005486
- rsa-1 (Serine/threonine-protein phosphatase 2A regulatory subunit rsa-1): (RNAi) WBPaper00005486
- scc-2 (Nipped-B-like protein scc-2): (RNAi) WBPaper00040110
- sec-3 (Exocyst complex component 1): (RNAi) WBPaper00024200
- set-2 (Histone-lysine N-methyltransferase set-2): (RNAi) WBPaper00005486
- sgo-1 (Shugoshin): (RNAi) WBPaper00005486
- skr-2 (Skp1-related protein): (RNAi) WBPaper00005486
- smc-3 (Structural maintenance of chromosomes protein 3): (allele) WBPaper00040249
- smc-5 (Structural maintenance of chromosomes protein 5): (RNAi) WBPaper00005486
- snx-1 (PX domain-containing protein): (RNAi) WBPaper00024200
- spig-18 (DUF4440 domain-containing protein): (RNAi) WBPaper00005486
- spo-11 (DNA topoisomerase (ATP-hydrolyzing);Meiotic recombination protein spo-11): (allele) WBPaper00037842
- srgp-1 (Rho-GAP domain-containing protein): (RNAi) WBPaper00005486
- stau-1 (DRBM domain-containing protein): (RNAi) WBPaper00024200
- sun-1 (Sun domain-containing protein 1): (allele) WBPaper00037842
- syp-1 (uncharacterized protein): (RNAi) WBPaper00005486
- syp-2 (Biogenesis of lysosome-related organelles complex 1 subunit 1): (allele) WBPaper00037842; (RNAi) WBPaper00005486
- syp-3 (Synaptonemal complex protein 3): (allele) WBPaper00037842; (RNAi) WBPaper00005486; (RNAi) WBPaper00030764
- thoc-2 (THO complex subunit 2): (RNAi) WBPaper00005486
- tim-1 (Protein timeless homolog): (allele) WBPaper00005919
- top-3A (DNA topoisomerase 3): (RNAi) WBPaper00013454; (RNAi) WBPaper00005100
- unc-44 (AO66 ankyrin;Ankyrin-2;Trans-sialidase;UNC-44;ZU5 domain-containing protein): (RNAi) WBPaper00024200
- unc-71 (Disintegrin and metalloproteinase domain-containing protein unc-71): (RNAi) WBPaper00005486
- wbp-11 (WW domain-binding protein wbp-11): (RNAi) WBPaper00005486
- xnd-1 (X chromosome NonDisjunction factor): (RNAi) WBPaper00005486
- Y43E12A.3 (BTB domain-containing protein): (RNAi) WBPaper00005486
- Y53C12B.1 (U3 small nucleolar RNA-associated protein 13 C-terminal domain-containing protein): (RNAi) WBPaper00005486
- Y71G12B.27 (Cyclin-dependent kinases regulatory subunit): (RNAi) WBPaper00024200

Phenotype: meiosis variant
Variations in the specialized nuclear and cytoplasmic divisions of a single diploid cell, whose specific outcome is the formation of four haploid daughter cells compared to control. Meiosis occurs during the formation of gametes.
Identifier: WBPhenotype:0000775
Parent terms: is a cell cycle variant; is a cell division variant; is a germ cell development variant
Child terms with annotated genes: first polar body position variant (2); no polar body formation (11); polar body extrusion defective early emb (52); meiosis defective early emb (83); meiosis metaphase to anaphase transition block (11); meiotic progression prophase variant (430); meiotic spindle defective (29); meiotic DNA double strand break formation variant (8); anaphase I progression variant early embryo (1); meiotic chromosome organization variant (199)
